Organism: Mus musculus
Source: Gene Ontology annotations
Aspect: molecular function
Evidence codes: EXP inferred from experiment; IBA biological aspect of ancestor; IDA direct assay; IEA electronic annotation; IMP mutant phenotype; ISO sequence orthology; ISS sequence or structural similarity

Genes annotated directly (11):
- Nt5c1a: enables, IEA; ISS; IBA; ISO; 4 more
- Nt5e (5' nucleotidase, ecto): enables, IMP (occurs in lung) PMID:16547283; IMP (part of AMP catabolic process; part of ADP catabolic process) PMID:20430891; IMP (part of AMP catabolic process; part of ADP catabolic process; occurs in external side of plasma membrane; has input adenosine 5'-monophosphate(2-); has output adenosine) PMID:28746349; IDA (has input adenosine 5'-monophosphate(2-)) PMID:8224905; 4 more
- Nt5c3: enables, EXP PMID:16672222; IDA (part of CMP catabolic process) PMID:22925580; IDA PMID:6301357; IEA; 8 more
- Nt5c1b: enables, IDA PMID:11690631; IDA (part of AMP catabolic process; occurs in cytosol) PMID:11690631; IDA (has input adenosine 5'-monophosphate(2-)) PMID:11690631; IEA; 2 more
- Nt5c: enables, IDA PMID:10681516; IDA (part of dGMP catabolic process; occurs in cytosol; has input 2'-deoxyguanosine 5'-monophosphate) PMID:10681516; IDA (part of UMP catabolic process) PMID:10681516; IDA (part of dUMP catabolic process; occurs in cytosol) PMID:10681516; 7 more
- Acp3 (acid phosphatase 3): enables, EXP PMID:18940592; IEA; ISS; ISO
- Nt5c3b: enables, ISS; ISO
- Enpp3 (ectonucleotide pyrophosphatase/phosphodiesterase 3): enables, IEA
- Alpl (alkaline phosphatase, liver/bone/kidney): enables, IEA
- Nt5m: enables, IDA PMID:12234672; IEA; IBA; ISO
- Nt5c2: enables, IDA (part of GMP catabolic process) PMID:5560407; IEA; ISS; ISS (has input 2'-deoxyinosine); 8 more

Shown not to apply (2):
- Entpd3 (ectonucleoside triphosphate diphosphohydrolase 3): enables, IDA PMID:15130768
- Nt5c3b : enables, IBA

Further genes annotated to more specific terms (1):
- Hddc2 (HD domain containing 2)

GO term: 5'-nucleotidase activity
Catalysis of the reaction: a nucleoside 5'-phosphate + H2O = a nucleoside + phosphate.
Identifier: GO:0008253
Synonyms: 5' nucleotidase activity
Parent terms: is a nucleotidase activity
Child terms with annotated genes: 5'-deoxynucleotidase activity (6)
